Organism: Caenorhabditis elegans
Source: WormEnrichr library GO Biological Process 2018
Set type: genes annotated to a Gene Ontology biological process

Genes (15):
acy-4, atx-2, fem-3, fog-2, fog-3, gld-1, gsa-1, kin-1, lin-41, oma-1, oma-2, pam-1, rnp-1, sig-7, unc-13

Gene list: positive regulation of oocyte development (GO:0060282)
